heat generation (GO:0031649)
Mus musculus, miEAA, GO Annotations indirect mature

microRNAs (24):
mmu-miR-669a-3p mmu-miR-340-5p mmu-miR-669a-3-3p mmu-miR-223-3p mmu-miR-669o-3p mmu-miR-212-3p mmu-miR-301a-3p mmu-miR-721 mmu-miR-132-3p mmu-miR-152-3p mmu-miR-130a-3p mmu-miR-133a-3p mmu-miR-129-5p mmu-miR-148b-3p mmu-miR-511-5p mmu-miR-362-5p mmu-miR-34b-5p mmu-miR-130b-3p mmu-miR-301b-3p mmu-miR-181a-5p mmu-miR-148a-3p mmu-let-7b-5p mmu-miR-136-5p mmu-miR-425-5p
